Organism: Sus scrofa
Source: Gene Ontology annotations
Aspect: biological process
Evidence codes: IEA electronic annotation

Genes annotated directly (1):
- STX17 (syntaxin 17): involved in, IEA

GO term: endoplasmic reticulum-Golgi intermediate compartment organization
A process that is carried out at the cellular level which results in the assembly, arrangement of constituent parts, or disassembly of the endoplasmic reticulum (ER)-Golgi intermediate compartment.
Identifier: GO:0097111
Synonyms: endoplasmic reticulum-Golgi intermediate compartment organisation; ER-Golgi intermediate compartment organization; ERGIC organization
Parent terms: is a organelle organization
